# ENTINOSTAT

Organism: Homo sapiens
Source: Harmonizome dataset DGIdb Drug Targets 2026
Set type: drug
Association: protein-drug associations by data aggregation and curation
Measurement: association by data aggregation

Genes (17):
- HDAC1 (histone deacetylase 1)
- HDAC2 (histone deacetylase 2)
- HDAC3 (histone deacetylase 3)
- HDAC9 (histone deacetylase 9)
- HDAC4 (histone deacetylase 4)
- HDAC11 (histone deacetylase 11)
- FBXW7 (F-box and WD repeat domain containing 7)
- HDAC7 (histone deacetylase 7)
- HDAC10 (histone deacetylase 10)
- HDAC8 (histone deacetylase 8)
- HDAC5 (histone deacetylase 5)
- RB1 (RB transcriptional corepressor 1)
- HDAC6 (histone deacetylase 6)
- CFTR (CF transmembrane conductance regulator)
- BRAF (B-Raf proto-oncogene, serine/threonine kinase)
- YES1 (YES proto-oncogene 1, Src family tyrosine kinase)
- ATAD5 (ATPase family AAA domain containing 5)

Link: https://dgidb.org/results?searchType=drug&searchTerms=ENTINOSTAT
